# neural tube development

Organism: Danio rerio
Source: Gene Ontology annotations
Aspect: biological process
Evidence codes: IBA biological aspect of ancestor; IGI genetic interaction; IMP mutant phenotype

The process whose specific outcome is the progression of the neural tube over time, from its formation to the mature structure. The mature structure of the neural tube exists when the tube has been segmented into the forebrain, midbrain, hindbrain and spinal cord regions. In addition neural crest has budded away from the epithelium.

Genes annotated directly (8):
- bcor (BCL6 corepressor): acts upstream of or within, IMP PMID:15004558
- cdh2 (cadherin 2, type 1, N-cadherin (neuronal)): acts upstream of or within, IMP PMID:12091300; IMP PMID:16943271; IMP PMID:18045497
- celsr1a (cadherin EGF LAG seven-pass G-type receptor 1a): acts upstream of or within, IGI with ZFIN:ZDB-MRPHLNO-200121-1, ZFIN:ZDB-MRPHLNO-200121-2 PMID:27756857
- celsr1b (cadherin EGF LAG seven-pass G-type receptor 1b): acts upstream of or within, IGI with ZFIN:ZDB-MRPHLNO-200121-1, ZFIN:ZDB-MRPHLNO-200121-2 PMID:27756857
- grhl2a (grainyhead like transcription factor 2a): involved in, IBA
- pcgf1 (polycomb group ring finger 1): acts upstream of or within, IMP PMID:33575252
- sox19b (SRY-box transcription factor 19b): involved in, IMP PMID:31842983
- vangl2 (VANGL planar cell polarity protein 2): involved in, IMP PMID:16407953

Further genes annotated to more specific terms (78):
- apc (APC regulator of WNT signaling pathway)
- arhgef19 (Rho guanine nucleotide exchange factor 19)
- arl13b (ARF like GTPase 13B)
- bbs9 (Bardet-Biedl syndrome 9)
- ccdc85b (coiled-coil domain containing 85B)
- ccdc88c (coiled-coil and HOOK domain protein 88C)
- cdc42se1 (CDC42 small effector 1)
- cdh1 (cadherin 1, type 1, E-cadherin (epithelial))
- cdh13 (cadherin 13, H-cadherin (heart))
- cdh15 (cadherin 15, type 1, M-cadherin (myotubule))
- cdh28 (cadherin 28)
- cdh30 (cadherin 30)
- cdh31 (cadherin 31)
- cdx4 (caudal type homeobox 4)
- cnpy1 (canopy FGF signaling regulator 1)
- cyp26a1 (cytochrome P450 family 26 subfamily A member 1)
- dla (deltaA)
- dlx5a (distal-less homeobox 5a)
- dlx6a (distal-less homeobox 6a)
- en2a (engrailed homeobox 2a)
- en2b (engrailed homeobox 2b)
- fgf8a (fibroblast growth factor 8a)
- fgf8b (fibroblast growth factor 8b)
- foxa2 (forkhead box A2)
- foxh1 (forkhead box H1)
- foxl2b (forkhead box L2b)
- gli1 (GLI family zinc finger 1)
- grhl3 (grainyhead like transcription factor 3)
- hdac1 (histone deacetylase 1)
- her11 (hairy-related 11)
- hoxb1b (homeobox B1b)
- htt (huntingtin)
- lmx1bb (LIM homeobox transcription factor 1, beta b)
- mib1 (MIB E3 ubiquitin protein ligase 1)
- myh10 (myosin, heavy chain 10, non-muscle)
- myh9b (myosin, heavy chain 9b, non-muscle)
- neo1a (neogenin 1a)
- nin (ninein (GSK3B interacting protein))
- nkx2.2a (NK2 homeobox 2a)
- notum1a (notum, palmitoleoyl-protein carboxylesterase a)
- nr6a1a (nuclear receptor subfamily 6, group A, member 1a)
- nr6a1b (nuclear receptor subfamily 6, group A, member 1b)
- otx2a (orthodenticle homeobox 2a)
- otx2b (orthodenticle homeobox 2b)
- pals1a (protein associated with LIN7 1, MAGUK p55 family member a)
- pcdh19 (protocadherin 19)
- pcsk9 (proprotein convertase subtilisin/kexin type 9)
- phactr4a (phosphatase and actin regulator 4a)
- phactr4b (phosphatase and actin regulator 4b)
- pou5f3 (POU domain, class 5, transcription factor 3)
- prickle1b (prickle homolog 1b)
- prkci (protein kinase C, iota)
- prmt8b (protein arginine methyltransferase 8b)
- rarab (retinoic acid receptor, alpha b)
- rnf152 (ring finger protein 152)
- ryr1a (ryanodine receptor 1a (skeletal))
- ryr2a (ryanodine receptor 2a (cardiac))
- ryr3 (ryanodine receptor 3)
- sap130a (Sin3A associated protein 130 a)
- sap130b (Sin3A associated protein 130b)
- scrib (scribble planar cell polarity protein)
- sfpq (splicing factor proline/glutamine-rich)
- shha (sonic hedgehog signaling molecule a)
- si:busm1-71b9.3 (si:busm1-71b9.3)
- si:dkey-30c15.12 (si:dkey-30c15.12)
- slc7a6os (solute carrier family 7 member 6 opposite strand)
- smo (smoothened, frizzled class receptor)
- tcf7 (transcription factor 7)
- tcf7l1a (transcription factor 7 like 1a)
- tcf7l1b (transcription factor 7 like 1b)
- tcf7l2 (transcription factor 7 like 2)
- tdgf1 (teratocarcinoma-derived growth factor 1)
- vaspb (vasodilator stimulated phosphoprotein b)
- wls (Wnt ligand secretion mediator)
- wnt1 (wingless-type MMTV integration site family, member 1)
- wnt10b (wingless-type MMTV integration site family, member 10b)
- wnt5b (wingless-type MMTV integration site family, member 5b)
- zmp:0000000625 (zmp:0000000625)

Identifier: GO:0021915
Parent terms: is a tube development; is a epithelium development; part of nervous system development; part of chordate embryonic development
Child terms with annotated genes: neural tube formation (32); neural tube patterning (43); floor plate development (11)
